DisGeNET Gene-Disease Associations
Organism: Homo sapiens
Source: Harmonizome
Gene-disease associations sourced from curated repositories, GWAS catalogues, animal models and the scientific literature

Hyperkalemic Periodic Paralysis: CLCN1, KCNE3, SCN4A
  OMIM mapping confirmed by DO. [SN]. (Human Disease Ontology, DOID_14451)
Cystic Medial Necrosis Of Aorta: ACTA2, MYH11
Periodic Alternating Nystagmus: FRMD7, RPGRIP1
Rna Polymerase Iii-Related Leukodystrophy: POLR1C
Granular Cell Tumor Of The Sellar Region: NKX2-1, TTF1
Empty Sella Syndrome: GH1, IGF1, PRL, VSX1
Sellar Meningioma: GH1
Sellar Lesion: BRAF, GH1
Thickened Achilles Tendon: HGD, HRAS
  An abnormal thickening of the Achilles tendon. (Human Phenotype Ontology, HP_0004690)
Familial Tremor: ASS1, GABRA1, GSTP1, HTRA2, LINGO1
Sellar Region Neoplasm: AVP, NKX2-1, TTF1
Tuberculum Sellae Meningioma: CSF2, LAMC2
Pseudohermaphroditism, Female, With Hypokalemia, Due To Glucocorticoid Resistance: NR3C1
Hereditary Glucocorticoid Resistance: NR3C1
Steroidogenic Acute Regulatory Protein Deficiency: CYP11A1, STAR
Heart Defect, Tongue Hamartoma And Polysyndactyly: WDPCP
Triangular Tongue: LIMS2
Tongue Absent: GLI1, PRRX1, WNT1
Ulcer On Tongue: TRPV1
Coronary Artery Atheroma: AGTR1, APOA1, IL6, PCSK9, SERPINE1, SERPINH1
Marie Cerebellar Ataxia: BEAN1, CACNA1A, GNRH1, PRKCG, SIL1, TK2
Noninvasive Ductal Carcinoma: CACNB1, ERBB2, GRB7, NPDC1, STARD3, TLE1
Congenital Hemangioma: GNA11, GNAQ, NTRK1, SLC2A1, VEGFA
Glycosylphosphatidylinositol Deficiency: KCNJ10, PIGM, PIGN, PIGW, PIGY
Refractory Glioblastoma: EIF2AK2, MSI1, PIK3CA, PIK3CB, PIK3CD, PIK3CG
Syringocystadenoma Papilliferum: BRAF, FGFR3, HRAS, KIT, KRAS, SOX10
Nut Hypersensitivity: CCR1, HLA-A, HLA-DRB1, NUTM1, RBM45, STAT6
Familial Ventricular Tachycardia: CALM1, CASQ2, GNAI2, RYR1, RYR2, TECRL
Verrucous Epidermal Nevus: FGF23, FGFR3, HRAS, KRAS, NRAS, PIK3CA
Soft Tissue Angiosarcoma: KIT, PIK3CA, PIK3CB, PIK3CD, PIK3CG, PTEN
